Set: RNA binding (GO:0003723)
Species: Danio rerio
Database: FishEnrichr library GO Molecular Function 2018
Set type: genes annotated to a Gene Ontology molecular function

Genes (350):
slirp, rbm22, rps5, hnrnpa1a, trmt9b, rsl1d1, adad2, rpl35, ifit8, rbms2a, ybx1, exosc2, hnrnpa0a, aars1, eif4g3a, snu13b, eif1b, srsf7b, rps26, hnrnpd, cwc22, esrp2, cpeb2, LOC101882892, sf3a3,
surf6, srsf9, zar1, rbms3, ilf2, apobec2a, fip1l1b, hnrnpm, dazl, mrpl13, rbm25b, ncbp2, celf3a, upf3b, sf3b3, si:dkey-205h23, rpl13a, larp6a, rtraf, thoc5, slc4a1ap, cluha, hnrnpdl, fbxw11b, dcp1b,
denr, supt4h1, polr2d, rbm14b, nsun2, rrp9, sf3a1, srsf2a, tardbpa, piwil1, trim71, rpl22l1, nufip1, rpl7a, lin28ab, rbm24a, exosc8, aicda, mov10b.2, zfr, ifit14, supv3l1, rbm4.1, cirbpa, zgc:165603,
fbl, tbl3, pwp2h, adarb1b, mrpl11, rps9, samd4a, npm1a, rbms2b, mepcea, samhd1a, srrm4, dazap1, wdr3, rpf2, lsm4, LOC100001363, cpeb3, helz, prpf40a, cpsf1, nup98, rpl30, mbnl3, LOC101883902,
LOC101885828, hnrnpr, jmjd6, rbfox1l, eral1, exd1, snrpd3, eif4g2a, rbm25a, snrpg, ppan, ptcd3, lsm5, ilf3a, eif2a, rpl12, pcid2, prkrip1, rbfox3a, endouc, exosc3, zgc:77262, rbm19, srsf5b, pym1,
tdrd7b, lsm1, pabpc1b, luc7l, snrpd3l, adad1, khdc4, si:ch211-153b23, yrdc, rpp30, rpf1, fxr1, xpot, zc3h10, mrpl16, tert, srsf4, tardbp, smg7, exosc9, srsf6b, npm1b, rbm42, cpeb1a, zmat2,
esrp1, ptcd1, msi1, si:dkey-17o15, brix1, dhx30, ythdf2, imp4, upf3a, yars1, rbm26, nudt21, ilf3b, utp6, rbfox3b, rbm7, rnasel4, nhp2, eif4g1a, si:zfos-375h5, znf346, pabpc4, rbpms2b, adar, smg6,
drosha, LOC108179151, srsf3b, snu13a, ifit9, tra2a, emg1, snrpd1, eif4g2b, sf3b1, cnbpa, rnmt, rbfox2, zgc:171310, strbp, pabpc1a, utp25, rbm11, srsf3a, mettl16, si:ch211-103b1, cirbpb, mbnl1, mrpl1, piwil2,
adarb2, rbm8a, cwc15, cpsf3, tlr3, cpsf6, msi2b, lactb2, aptx, zgc:158803, rpl22, cpeb4a, mov10a, pcf11, toe1, rbm27, pabpc1l, endou2, htatsf1, fmr1, pop4, ifit16, znfx1, hnrnpabb, cpeb1b,
patl1, ppp1r8a, nucleolin, srsf1b, LOC572297, shfl, snrnp35, celf4, eif4g3b, rpl18, aars2, snrnp70, g3bp2b, snip1, endou, zfr2, alkbh8, dicer1, g3bp2a, lsm2, ifit10, thoc2, fbxw11a, eif3a, adarb1a,
ago2, mrpl44, tdrd1, rbm38, zc3h11a, sf3b4, exosc7, celf2, myef2, rae1, aqr, smg5, dnd1, srsf10a, ifit15, slbp2, celf1, rbfox1, rbmx, heatr1, slbp, msi1a, srsf1a, nop56, bysl,
snrpf, hnrnpa0b, polr2g, celf5b, edc3, srsf2b, celf3b, aimp1b, ctu1, ifit12, pdcd11, imp3, lsm7, mbnl2, mrps7, cstf3, setx, rps26l, luc7l3, ncbp3, si:ch73-41e3, apobec2b, rnasel2, dcp1a, fxr2,
dhx36, nat10, lsm8, dars1, cstf2, thumpd1, LOC103909472, ifit11, upf1, c1qbp, tyw5, srbd1, hnrnpa1b, srsf7a, lsm3, api5, mettl14, rbm28, LOC559538, stau1, msi2a, srp19, rpl10a, srsf10b, rpl13,
LOC100538123, rbm24b, nop58, gpatch1, tdrd7a, dna2, g3bp1, parn, aimp1a, rbms1a, rnasel3, tra2b, nom1, arb2a, gpkow, abt1, park7, celf5a, mettl3, hnrnpaba, fip1l1a, nop10, si:ch1073-157b13, ppp1r8b, hnrnpa3
